# histone H3K4 methyltransferase activity (GO:0042800)

Organism: Homo sapiens
Source: miEAA, GO Annotations indirect mature

microRNAs (500):
hsa-let-7a-3p, hsa-let-7a-5p, hsa-let-7b-5p, hsa-let-7c-5p, hsa-let-7d-5p, hsa-let-7e-5p, hsa-let-7f-5p, hsa-let-7g-5p, hsa-let-7i-5p, hsa-miR-103a-3p, hsa-miR-106a-3p, hsa-miR-106a-5p, hsa-miR-106b-3p, hsa-miR-106b-5p, hsa-miR-107, hsa-miR-1178-5p, hsa-miR-1179, hsa-miR-1180-3p, hsa-miR-1184, hsa-miR-1205, hsa-miR-1207-5p, hsa-miR-1224-3p, hsa-miR-1224-5p, hsa-miR-1227-3p, hsa-miR-1227-5p,
hsa-miR-1229-3p, hsa-miR-1233-5p, hsa-miR-1236-3p, hsa-miR-1238-5p, hsa-miR-1250-3p, hsa-miR-1252-3p, hsa-miR-1253, hsa-miR-125b-5p, hsa-miR-1262, hsa-miR-127-5p, hsa-miR-1271-5p, hsa-miR-1273h-3p, hsa-miR-1275, hsa-miR-1277-5p, hsa-miR-128-3p, hsa-miR-1289, hsa-miR-129-1-3p, hsa-miR-129-2-3p, hsa-miR-1293, hsa-miR-1294, hsa-miR-1301-3p, hsa-miR-1306-5p, hsa-miR-130b-3p, hsa-miR-130b-5p, hsa-miR-134-5p,
hsa-miR-138-2-3p, hsa-miR-142-3p, hsa-miR-149-3p, hsa-miR-151a-5p, hsa-miR-153-3p, hsa-miR-154-5p, hsa-miR-15a-5p, hsa-miR-15b-5p, hsa-miR-16-5p, hsa-miR-17-3p, hsa-miR-17-5p, hsa-miR-183-3p, hsa-miR-183-5p, hsa-miR-185-3p, hsa-miR-185-5p, hsa-miR-186-5p, hsa-miR-18a-3p, hsa-miR-190a-3p, hsa-miR-1913, hsa-miR-1914-3p, hsa-miR-1915-3p, hsa-miR-192-5p, hsa-miR-193a-3p, hsa-miR-193b-3p, hsa-miR-195-5p,
hsa-miR-196a-5p, hsa-miR-196b-5p, hsa-miR-197-3p, hsa-miR-199a-3p, hsa-miR-199b-3p, hsa-miR-202-3p, hsa-miR-2052, hsa-miR-20a-5p, hsa-miR-20b-5p, hsa-miR-21-5p, hsa-miR-214-3p, hsa-miR-215-5p, hsa-miR-216a-3p, hsa-miR-218-5p, hsa-miR-222-3p, hsa-miR-223-5p, hsa-miR-2276-5p, hsa-miR-25-3p, hsa-miR-26a-1-3p, hsa-miR-26a-2-3p, hsa-miR-26b-5p, hsa-miR-27a-3p, hsa-miR-27b-3p, hsa-miR-296-3p, hsa-miR-296-5p,
hsa-miR-299-3p, hsa-miR-302a-5p, hsa-miR-302c-3p, hsa-miR-302c-5p, hsa-miR-302f, hsa-miR-3065-5p, hsa-miR-30a-3p, hsa-miR-30a-5p, hsa-miR-30b-5p, hsa-miR-30c-1-3p, hsa-miR-30c-2-3p, hsa-miR-30c-5p, hsa-miR-30d-3p, hsa-miR-30d-5p, hsa-miR-30e-3p, hsa-miR-30e-5p, hsa-miR-31-5p, hsa-miR-3118, hsa-miR-3121-5p, hsa-miR-3126-5p, hsa-miR-3127-3p, hsa-miR-3127-5p, hsa-miR-3129-5p, hsa-miR-3136-5p, hsa-miR-3140-3p,
hsa-miR-3143, hsa-miR-3147, hsa-miR-3151-5p, hsa-miR-3153, hsa-miR-3154, hsa-miR-3158-5p, hsa-miR-3160-3p, hsa-miR-3166, hsa-miR-3175, hsa-miR-3179, hsa-miR-3183, hsa-miR-3184-5p, hsa-miR-3189-5p, hsa-miR-3193, hsa-miR-32-3p, hsa-miR-320a-3p, hsa-miR-320b, hsa-miR-324-3p, hsa-miR-329-3p, hsa-miR-335-5p, hsa-miR-342-5p, hsa-miR-346, hsa-miR-34a-5p, hsa-miR-34c-5p, hsa-miR-361-5p,
hsa-miR-3616-3p, hsa-miR-3619-5p, hsa-miR-362-3p, hsa-miR-363-5p, hsa-miR-3646, hsa-miR-3650, hsa-miR-3660, hsa-miR-3665, hsa-miR-3681-3p, hsa-miR-3689d, hsa-miR-374a-5p, hsa-miR-374b-3p, hsa-miR-377-3p, hsa-miR-3908, hsa-miR-3913-3p, hsa-miR-3915, hsa-miR-3918, hsa-miR-3926, hsa-miR-3928-3p, hsa-miR-3928-5p, hsa-miR-3934-5p, hsa-miR-3940-5p, hsa-miR-3941, hsa-miR-3942-3p, hsa-miR-3942-5p,
hsa-miR-412-3p, hsa-miR-423-5p, hsa-miR-424-5p, hsa-miR-4252, hsa-miR-4260, hsa-miR-4264, hsa-miR-4282, hsa-miR-4287, hsa-miR-4300, hsa-miR-4302, hsa-miR-4306, hsa-miR-4310, hsa-miR-4316, hsa-miR-432-5p, hsa-miR-4426, hsa-miR-4436b-3p, hsa-miR-4439, hsa-miR-4440, hsa-miR-4446-5p, hsa-miR-4447, hsa-miR-4452, hsa-miR-4455, hsa-miR-4458, hsa-miR-4466, hsa-miR-4469,
hsa-miR-4472, hsa-miR-4481, hsa-miR-4483, hsa-miR-4485-5p, hsa-miR-4487, hsa-miR-449a, hsa-miR-449b-5p, hsa-miR-4500, hsa-miR-4507, hsa-miR-450a-1-3p, hsa-miR-450b-5p, hsa-miR-4510, hsa-miR-4513, hsa-miR-4521, hsa-miR-4524a-3p, hsa-miR-4524a-5p, hsa-miR-4524b-5p, hsa-miR-4525, hsa-miR-4526, hsa-miR-455-3p, hsa-miR-4632-3p, hsa-miR-4632-5p, hsa-miR-4644, hsa-miR-4647, hsa-miR-4651,
hsa-miR-4660, hsa-miR-4662b, hsa-miR-4663, hsa-miR-4664-5p, hsa-miR-4665-5p, hsa-miR-4668-3p, hsa-miR-4668-5p, hsa-miR-4670-3p, hsa-miR-4675, hsa-miR-4685-3p, hsa-miR-4685-5p, hsa-miR-4688, hsa-miR-4689, hsa-miR-4696, hsa-miR-4699-3p, hsa-miR-4701-3p, hsa-miR-4701-5p, hsa-miR-4703-5p, hsa-miR-4705, hsa-miR-4706, hsa-miR-4714-3p, hsa-miR-4716-3p, hsa-miR-4722-5p, hsa-miR-4723-3p, hsa-miR-4723-5p,
hsa-miR-4726-3p, hsa-miR-4728-5p, hsa-miR-4729, hsa-miR-4735-5p, hsa-miR-4741, hsa-miR-4745-5p, hsa-miR-4749-3p, hsa-miR-4749-5p, hsa-miR-4753-3p, hsa-miR-4755-5p, hsa-miR-4758-3p, hsa-miR-4758-5p, hsa-miR-4760-5p, hsa-miR-4763-3p, hsa-miR-4764-5p, hsa-miR-4766-3p, hsa-miR-4768-5p, hsa-miR-4771, hsa-miR-4778-5p, hsa-miR-4789-3p, hsa-miR-4789-5p, hsa-miR-4796-3p, hsa-miR-4797-3p, hsa-miR-484, hsa-miR-486-3p,
hsa-miR-489-3p, hsa-miR-491-5p, hsa-miR-494-3p, hsa-miR-497-5p, hsa-miR-5003-3p, hsa-miR-5006-3p, hsa-miR-501-5p, hsa-miR-5010-5p, hsa-miR-5011-5p, hsa-miR-503-5p, hsa-miR-5047, hsa-miR-510-3p, hsa-miR-513a-5p, hsa-miR-514a-3p, hsa-miR-514b-3p, hsa-miR-5189-3p, hsa-miR-5194, hsa-miR-5195-5p, hsa-miR-5197-3p, hsa-miR-519a-3p, hsa-miR-519b-3p, hsa-miR-519c-3p, hsa-miR-519d-3p, hsa-miR-520d-5p, hsa-miR-520f-3p,
hsa-miR-520f-5p, hsa-miR-524-5p, hsa-miR-526b-3p, hsa-miR-541-3p, hsa-miR-548aa, hsa-miR-548ae-3p, hsa-miR-548ah-3p, hsa-miR-548aj-3p, hsa-miR-548am-3p, hsa-miR-548ap-3p, hsa-miR-548aq-3p, hsa-miR-548av-3p, hsa-miR-548az-5p, hsa-miR-548g-3p, hsa-miR-548j-3p, hsa-miR-548t-3p, hsa-miR-548t-5p, hsa-miR-548x-3p, hsa-miR-5571-5p, hsa-miR-558, hsa-miR-5584-5p, hsa-miR-5588-3p, hsa-miR-5591-5p, hsa-miR-5681a, hsa-miR-5692a,
hsa-miR-5698, hsa-miR-5699-5p, hsa-miR-574-5p, hsa-miR-588, hsa-miR-590-5p, hsa-miR-597-3p, hsa-miR-603, hsa-miR-6077, hsa-miR-608, hsa-miR-6081, hsa-miR-6083, hsa-miR-6085, hsa-miR-6089, hsa-miR-6090, hsa-miR-610, hsa-miR-6127, hsa-miR-6129, hsa-miR-6130, hsa-miR-6133, hsa-miR-6134, hsa-miR-615-3p, hsa-miR-616-3p, hsa-miR-6165, hsa-miR-624-3p, hsa-miR-625-5p,
hsa-miR-627-3p, hsa-miR-636, hsa-miR-642a-3p, hsa-miR-642a-5p, hsa-miR-642b-3p, hsa-miR-646, hsa-miR-6499-3p, hsa-miR-651-3p, hsa-miR-6511a-3p, hsa-miR-6511b-3p, hsa-miR-6512-3p, hsa-miR-6515-3p, hsa-miR-6516-5p, hsa-miR-652-3p, hsa-miR-654-5p, hsa-miR-656-3p, hsa-miR-671-5p, hsa-miR-6716-5p, hsa-miR-6719-3p, hsa-miR-6720-5p, hsa-miR-6726-5p, hsa-miR-6729-3p, hsa-miR-6730-3p, hsa-miR-6731-5p, hsa-miR-6733-3p,
hsa-miR-6733-5p, hsa-miR-6734-5p, hsa-miR-6735-5p, hsa-miR-6736-5p, hsa-miR-6737-5p, hsa-miR-6738-5p, hsa-miR-6739-5p, hsa-miR-6741-5p, hsa-miR-6742-5p, hsa-miR-6743-3p, hsa-miR-6743-5p, hsa-miR-6745, hsa-miR-6746-3p, hsa-miR-6746-5p, hsa-miR-6747-5p, hsa-miR-6748-5p, hsa-miR-675-5p, hsa-miR-6751-5p, hsa-miR-6752-5p, hsa-miR-6756-3p, hsa-miR-6756-5p, hsa-miR-6759-3p, hsa-miR-6759-5p, hsa-miR-676-5p, hsa-miR-6764-5p,
hsa-miR-6766-5p, hsa-miR-6769a-5p, hsa-miR-6769b-3p, hsa-miR-6769b-5p, hsa-miR-6771-5p, hsa-miR-6778-5p, hsa-miR-6782-3p, hsa-miR-6784-3p, hsa-miR-6785-5p, hsa-miR-6788-5p, hsa-miR-6789-5p, hsa-miR-6793-5p, hsa-miR-6794-5p, hsa-miR-6796-5p, hsa-miR-6798-5p, hsa-miR-6803-5p, hsa-miR-6804-5p, hsa-miR-6806-3p, hsa-miR-6809-3p, hsa-miR-6812-5p, hsa-miR-6813-5p, hsa-miR-6817-3p, hsa-miR-6819-5p, hsa-miR-6825-5p, hsa-miR-6827-5p,
hsa-miR-6828-5p, hsa-miR-6832-3p, hsa-miR-6833-3p, hsa-miR-6834-5p, hsa-miR-6835-5p, hsa-miR-6837-5p, hsa-miR-6838-5p, hsa-miR-6840-3p, hsa-miR-6842-5p, hsa-miR-6846-3p, hsa-miR-6849-3p, hsa-miR-6850-3p, hsa-miR-6851-5p, hsa-miR-6855-3p, hsa-miR-6857-3p, hsa-miR-6858-5p, hsa-miR-6859-3p, hsa-miR-6862-3p, hsa-miR-6864-5p, hsa-miR-6867-3p, hsa-miR-6867-5p, hsa-miR-6870-5p, hsa-miR-6871-5p, hsa-miR-6873-3p, hsa-miR-6873-5p,
hsa-miR-6875-5p, hsa-miR-6878-5p, hsa-miR-6879-5p, hsa-miR-6883-5p, hsa-miR-6886-5p, hsa-miR-6890-3p, hsa-miR-6892-3p, hsa-miR-6895-5p, hsa-miR-7-5p, hsa-miR-708-5p, hsa-miR-7109-5p, hsa-miR-7110-3p, hsa-miR-7110-5p, hsa-miR-7111-5p, hsa-miR-7113-3p, hsa-miR-7151-5p, hsa-miR-7156-3p, hsa-miR-7157-5p, hsa-miR-718, hsa-miR-744-5p, hsa-miR-7515, hsa-miR-760, hsa-miR-761, hsa-miR-766-3p, hsa-miR-7704,
hsa-miR-7843-5p, hsa-miR-7854-3p, hsa-miR-7855-5p, hsa-miR-7974, hsa-miR-8061, hsa-miR-8069, hsa-miR-8085, hsa-miR-8485, hsa-miR-877-3p, hsa-miR-877-5p, hsa-miR-885-3p, hsa-miR-9-5p, hsa-miR-920, hsa-miR-92a-1-5p, hsa-miR-92a-2-5p, hsa-miR-92a-3p, hsa-miR-92b-3p, hsa-miR-93-3p, hsa-miR-93-5p, hsa-miR-934, hsa-miR-940, hsa-miR-942-3p, hsa-miR-9500, hsa-miR-96-5p, hsa-miR-98-5p
